presumptive coxa-trochanter joint
Drosophila melanogaster, Alliance of Genome Resources curated wild-type expression

Region of the ventral thoracic disc that will develop into a coxa-trochanter joint.

Identifier: FBbt:00046008
Parent terms: is a anlage; part of leg disc

Genes expressed here (1):
- hid (head involution defective): (prepupal stage, in situ reporter) PMID:24144920
